# Fetal distress

Organism: Homo sapiens
Source: Human Phenotype Ontology gene annotations

An intrauterine state characterized by suboptimal values in the fetal heart rate, oxygenation of fetal blood, or other parameters indicative of compromise of the fetus. Signs of fetal distress include repetitive variable decelerations, fetal tachycardia or bradycardia, late decelerations, or low biophysical profile.

Genes with this phenotype in their diseases (75):
- ABCB4 (ATP binding cassette subfamily B member 4): cholestasis, intrahepatic, of pregnancy, 3 (OMIM:614972)
- ABCC6 (ATP binding cassette subfamily C member 6): Generalized arterial calcification of infancy (ORPHA:51608, frequent); arterial calcification, generalized, of infancy, 1 (OMIM:208000, 1/1)
- ABCD4 (ATP binding cassette subfamily D member 4): methylmalonic acidemia with homocystinuria, type cblJ (OMIM:614857, 1/3)
- AFF2 (ALF transcription elongation factor 2): FRAXE intellectual disability (OMIM:309548, 1/4)
- ALDH7A1 (aldehyde dehydrogenase 7 family member A1): pyridoxine-dependent epilepsy caused by ALDH7A1 mutant (OMIM:266100); Pyridoxine-dependent-developmental and epileptic encephalopathy (ORPHA:3006, frequent)
- AP1S2 (adaptor related protein complex 1 subunit sigma 2): syndromic X-linked intellectual disability 5 (OMIM:304340, 1/5)
- ATAD3A (ATPase family AAA domain containing 3A): pontocerebellar hypoplasia, hypotonia, and respiratory insufficiency syndrome, neonatal lethal (OMIM:618810, 12/18)
- ATP8B1 (ATPase phospholipid transporting 8B1): cholestasis, intrahepatic, of pregnancy, 1 (OMIM:147480)
- BORCS5 (BLOC-1 related complex subunit 5): Infantile osteopetrosis with neuroaxonal dysplasia (ORPHA:85179, occasional)
- BUB1 (BUB1 mitotic checkpoint serine/threonine kinase): microcephaly 30, primary, autosomal recessive (OMIM:620183, 1/2)
- CAMK2B (calcium/calmodulin dependent protein kinase II beta): intellectual developmental disorder, autosomal dominant 54 (OMIM:617799, 1/10)
- COX11 (cytochrome c oxidase copper chaperone COX11): mitochondrial complex IV deficiency, nuclear type 23 (OMIM:620275, 1/2)
- CTCF (CCCTC-binding factor): CTCF-related neurodevelopmental disorder (ORPHA:363611, occasional)
- DNMT3A (DNA methyltransferase 3 alpha): Tatton-Brown-Rahman overgrowth syndrome (OMIM:615879, 1/1)
- EMC10 (ER membrane protein complex subunit 10): neurodevelopmental disorder with dysmorphic facies and variable seizures (OMIM:619264, 2/2)
- ENPP1 (ectonucleotide pyrophosphatase/phosphodiesterase 1): Generalized arterial calcification of infancy (ORPHA:51608, frequent); arterial calcification, generalized, of infancy, 1 (OMIM:208000, 1/1)
- EXOSC9 (exosome component 9): pontocerebellar hypoplasia, type 1D (OMIM:618065, 1/3)
- EXTL3 (exostosin like glycosyltransferase 3): immunoskeletal dysplasia with neurodevelopmental abnormalities (OMIM:617425, 2/3)
- FEM1B (fem-1 homolog B): neurodevelopmental disorder with behavioral, ear, and skeletal abnormalities (OMIM:621263, 1/1)
- FOXRED1 (FAD dependent oxidoreductase domain containing 1): Isolated complex I deficiency (ORPHA:2609, occasional)
- GOSR2 (golgi SNAP receptor complex member 2): muscular dystrophy, congenital, with or without seizures (OMIM:620166, 1/1)
- IFT56 (intraflagellar transport 56): biliary, renal, neurologic, and skeletal syndrome (OMIM:619534, 1/1)
- IKZF1 (IKAROS family zinc finger 1): pancytopenia due to IKZF1 mutations (OMIM:616873, 1/1)
- IL1RN (interleukin 1 receptor antagonist): sterile multifocal osteomyelitis with periostitis and pustulosis (OMIM:612852, 5/9)
- IPO8 (importin 8): VISS syndrome (OMIM:619472, 1/9)
- JKAMP (JNK1/MAPK8 associated membrane protein): neurodevelopmental disorder with seizures and impaired intellectual and language development (OMIM:621533, 1/1)
- KCNQ5 (potassium voltage-gated channel subfamily Q member 5): intellectual developmental disorder, autosomal dominant 46 (OMIM:617601, 1/4)
- KDM6B (lysine demethylase 6B): neurodevelopmental disorder with coarse facies and mild distal skeletal abnormalities (OMIM:618505, 1/1)
- LMNA (lamin A/C): restrictive dermopathy 2 (OMIM:619793, 1/2)
- LRPPRC (leucine rich pentatricopeptide repeat containing): congenital lactic acidosis, Saguenay-Lac-Saint-Jean type (OMIM:220111, 3/10)
- MT-ND1 (mitochondrially encoded NADH dehydrogenase 1): Isolated complex I deficiency (ORPHA:2609, occasional)
- MT-ND2 (mitochondrially encoded NADH dehydrogenase 2): Isolated complex I deficiency (ORPHA:2609, occasional)
- MT-ND3 (mitochondrially encoded NADH dehydrogenase 3): Isolated complex I deficiency (ORPHA:2609, occasional)
- NDUFA1 (NADH:ubiquinone oxidoreductase subunit A1): Isolated complex I deficiency (ORPHA:2609, occasional)
- NDUFA10 (NADH:ubiquinone oxidoreductase subunit A10): mitochondrial complex I deficiency, nuclear type 22 (OMIM:618243, 1/1)
- NDUFA11 (NADH:ubiquinone oxidoreductase subunit A11): Isolated complex I deficiency (ORPHA:2609, occasional)
- NDUFA6 (NADH:ubiquinone oxidoreductase subunit A6): Isolated complex I deficiency (ORPHA:2609, occasional)
- NDUFA9 (NADH:ubiquinone oxidoreductase subunit A9): Isolated complex I deficiency (ORPHA:2609, occasional)
- NDUFAF1 (NADH:ubiquinone oxidoreductase complex assembly factor 1): Isolated complex I deficiency (ORPHA:2609, occasional)
- NDUFAF2 (NADH:ubiquinone oxidoreductase complex assembly factor 2): Isolated complex I deficiency (ORPHA:2609, occasional)
- NDUFAF3 (NADH:ubiquinone oxidoreductase complex assembly factor 3): Isolated complex I deficiency (ORPHA:2609, occasional)
- NDUFAF4 (NADH:ubiquinone oxidoreductase complex assembly factor 4): Isolated complex I deficiency (ORPHA:2609, occasional)
- NDUFAF5 (NADH:ubiquinone oxidoreductase complex assembly factor 5): Isolated complex I deficiency (ORPHA:2609, occasional)
- NDUFAF8 (NADH:ubiquinone oxidoreductase complex assembly factor 8): Isolated complex I deficiency (ORPHA:2609, occasional)
- NDUFB10 (NADH:ubiquinone oxidoreductase subunit B10): Isolated complex I deficiency (ORPHA:2609, occasional)
- NDUFB11 (NADH:ubiquinone oxidoreductase subunit B11): Isolated complex I deficiency (ORPHA:2609, occasional)
- NDUFB3 (NADH:ubiquinone oxidoreductase subunit B3): Isolated complex I deficiency (ORPHA:2609, occasional)
- NDUFB9 (NADH:ubiquinone oxidoreductase subunit B9): Isolated complex I deficiency (ORPHA:2609, occasional)
- NDUFS1 (NADH:ubiquinone oxidoreductase core subunit S1): Isolated complex I deficiency (ORPHA:2609, occasional)
- NDUFS2 (NADH:ubiquinone oxidoreductase core subunit S2): Isolated complex I deficiency (ORPHA:2609, occasional)
- NDUFS3 (NADH:ubiquinone oxidoreductase core subunit S3): Isolated complex I deficiency (ORPHA:2609, occasional)
- NDUFS4 (NADH:ubiquinone oxidoreductase subunit S4): Isolated complex I deficiency (ORPHA:2609, occasional)
- NDUFS6 (NADH:ubiquinone oxidoreductase subunit S6): Isolated complex I deficiency (ORPHA:2609, occasional)
- NDUFS7 (NADH:ubiquinone oxidoreductase core subunit S7): Isolated complex I deficiency (ORPHA:2609, occasional)
- NDUFS8 (NADH:ubiquinone oxidoreductase core subunit S8): Isolated complex I deficiency (ORPHA:2609, occasional)
- NDUFV1 (NADH:ubiquinone oxidoreductase core subunit V1): Isolated complex I deficiency (ORPHA:2609, occasional)
- NDUFV2 (NADH:ubiquinone oxidoreductase core subunit V2): Isolated complex I deficiency (ORPHA:2609, occasional)
- NUBPL (NUBP iron-sulfur cluster assembly factor, mitochondrial): Isolated complex I deficiency (ORPHA:2609, occasional)
- PEX1 (peroxisomal biogenesis factor 1): peroxisome biogenesis disorder 1A (Zellweger) (OMIM:214100, 1/1)
- PEX2 (peroxisomal biogenesis factor 2): peroxisome biogenesis disorder 5A (Zellweger) (OMIM:614866, 1/4)
- PGBD5 (piggyBac transposable element derived 5): neurodevelopmental disorder with seizures, hypotonia, and variable spasticity (OMIM:621482, 1/10)
- PIGA (phosphatidylinositol glycan anchor biosynthesis class A): multiple congenital anomalies-hypotonia-seizures syndrome 2 (OMIM:300868, 1/2)
- PLPBP (pyridoxal phosphate binding protein): epilepsy, early-onset, vitamin B6-dependent (OMIM:617290, 4/7); Pyridoxine-dependent-developmental and epileptic encephalopathy (ORPHA:3006, frequent)
- PTPMT1 (protein tyrosine phosphatase mitochondrial 1): neurodevelopmental disorder with ataxia and brain abnormalities (OMIM:621199, 1/1)
- RNU2-2 (RNA, U2 small nuclear 2): developmental and epileptic encephalopathy 119 (OMIM:621304, 1/1)
- RNU5B-1 (RNA, U5B small nuclear 1): neurodevelopmental disorder with seizures and joint laxity (OMIM:621302, 1/1)
- RPL11 (ribosomal protein L11): Diamond-Blackfan anemia 7 (OMIM:612562)
- SLC2A1 (solute carrier family 2 member 1): Stomatin-Deficient Cryohydrocytosis with Mental Retardation, Seizures, Cataracts, and Massive Hepatosplenomegaly (OMIM:608885, 1/1)
- SLC6A9 (solute carrier family 6 member 9): atypical glycine encephalopathy (OMIM:617301)
- SON (SON DNA and RNA binding protein): ZTTK syndrome (ORPHA:500150, occasional)
- SPEN (spen family transcriptional repressor): Radio-Tartaglia syndrome (OMIM:619312, 3/32)
- TIMMDC1 (translocase of inner mitochondrial membrane domain containing 1): Isolated complex I deficiency (ORPHA:2609, occasional)
- TMEM126B (transmembrane protein 126B): Isolated complex I deficiency (ORPHA:2609, occasional)
- UNC13A (unc-13 homolog A): neurodevelopmental disorder with hypotonia, epilepsy, and absent speech (OMIM:621455, 1/1)
- USP18 (ubiquitin specific peptidase 18): pseudo-TORCH syndrome 2 (OMIM:617397, 1/1)

Identifier: HP:0025116
Synonyms: Foetal distress
Parent terms: is a Abnormal fetal physiology
